Cell type: Hematopoietic progenitor cell, Bone marrow, B-Acute Lymphoblastic Leukemia
Species: Mus musculus
Database: CellMarker 2.0
Cell Ontology: CL:0002031
Papers: Extensive Remodeling of the Immune Microenvironment in B-cell Acute Lymphoblastic Leukemia. Cancer cell 2020 (PMID 32470390)
Tissue: Bone marrow
Condition: B-Acute Lymphoblastic Leukemia

Marker genes (9):
- Vwf (Von Willebrand factor): experiment (PMID 32470390)
- Meis1 (Meis homeobox 1): experiment (PMID 32470390)
- Hoxb2 (homeobox B2): experiment (PMID 32470390)
- Mpl (Mpl proto-oncogene, thrombopoietin receptor): experiment (PMID 32470390)
- Hoxa3 (homeobox A3): experiment (PMID 32470390)
- Hlf (HLF transcription factor, PAR bZIP family): experiment (PMID 32470390)
- Hoxb6 (homeobox B6): experiment (PMID 32470390)
- Klf1 (Kruppel-like transcription factor 1 (erythroid)): experiment (PMID 32470390)
- Kit (Kit proto-oncogene receptor tyrosine kinase): experiment (PMID 32470390)
